Organism: Homo sapiens
Source: Enrichr library Elsevier Pathway Collection
Set type: genes taking part in a curated pathway
Resource: http://www.transgene.ru/disease-pathways/

Genes (16):
MAPK3, NOS2, TNF, MT-CO2, MYO7A, NOX3, SLC22A2, CYCS, SLC22A1, MAPK8, STAT1, SLC31A1, ENDOG, HRK, AIFM1, MAPK1

Gene set: Aminoglycosides and Cisplatin Induced Ototoxicity (Mouse Model)
